Organism: Homo sapiens
Source: ChEA3 tissue library, urinary
Content: genes co-expressed with the factor in samples of this tissue

Co-expressed genes (300):
SLC16A12, PAQR5, TLN2, MTURN, CGNL1, CLMN, HSPA12A, AMFR, RAPGEF3, CYFIP2, PHYHIPL, KCNJ16, CASR, GABARAPL1, IGFBP7, FHOD3, DEPTOR, HLF, AIF1L, SLCO4C1, TSPAN33, EVC, RAB11FIP5, TNS1, CLDN10,
F11, ADHFE1, ZSWIM8, KCNJ1, SNX29, COL4A3, KIF13B, PAPLN, SGK2, ESRRB, EGF, COBL, ARSD, LMO7, KLF9, ACACB, NFE2L1, NELL1, BICDL1, PAX8, GALNT11, TMEM72, RP5-1187M17.10, USP2, CHL1,
KNG1, CDH16, COQ9, ACVR1B, KIAA1191, CBX7, LRRC19, TK2, EFHD1, MGAM, ACSM5, ATP1A1, SLC45A4, HSPA2, SEMA6D, CYSTM1, KCNQ1, AQP1, AQP2, CALM1, BEND7, VWA7, CMTM4, ITFG1, SLC22A2,
TMEM139, ACSS1, SCNN1G, CLCN5, SLC9A3, ETNK2, NPR1, PTPN3, SLC2A13, NDRG2, ARHGAP24, MUC15, SERPINA5, DIP2C, CAT, MTMR10, RAB17, PITPNM2, WNK4, CRY2, KCNJ10, NR3C2, KIFC3, ALDH8A1, CAMTA2,
TIMP3, TNFSF13, TNS2, CERS2, COL4A4, PKHD1, SLC60A1, GALNT18, HNF1B, ALDH6A1, ACMSD, OPLAH, OGDH, CRYL1, DPYS, BPHL, UMOD, SLC47A1, ANK3, ST6GAL1, RAI2, CAPN3, PRKAB1, TFCP2L1, SIK2,
CHDH, KAZN, EXOC3, HEXA, HSPB7, STK32B, ADAMTSL2, KL, CYS1, MYOM3, TMEM37, LPIN2, FXYD2, RANBP3L, SPNS2, PDE1A, SIM1, SMTNL2, PINK1, VDR, TEF, OS9, GAS6, SLC5A10, LRRK2,
RETREG2, TMEM52B, APP, SLC37A4, PRSS8, SUSD6, ACSS3, SLC1A1, EMX1, RASSF4, SCNN1A, CPT1A, SEMA4G, RASD1, ARSL, FBLN5, PPP1R1A, RP1, ESRRG, GLYCTK, ACAA1, DMGDH, CLCNKA, ENPP5, ABCC6P1,
SORT1, WDR91, CLTRN, EPHX2, GLUD1, TRPC7, BKGD, MTTP, GALNT14, EHHADH, AKTIP, ZBTB4, CPEB2, HECW1, CPVL, ITM2B, WWC1, SLC3A1, WDR72, NTN4, PIP5K1B, FLVCR2, ACSM3, ACSS2, NFASC,
MPC1, AQP7, PRR13, PBLD, PPP2R5B, MMP24OS, PEBP1, RIPOR3, AUH, TMEM61, RNF152, MFAP3L, CACFD1, TUBAL3, ASB15, ANK2, HNF4A, PDK4, ACAT1, CLYBL, GPRC5C, HDAC11, SLC25A30, C6orf89, PLG,
CNDP2, HIBADH, PCK1, HOGA1, PDK2, AFAP1L2, PTPRB, PPP2R3A, RBKS, RAP1GAP, SLC43A2, KIF12, NAA60, GLYATL1, HYAL1, A1CF, IMPA2, LMBRD1, BET1L, TMT1A, ZBTB16, BPI, TYRP1, FUT6, BPY2,
BPY2B, BPY2C, ACADSB, VEPH1, MAOB, MST1, CA12, VSTM4, DMTN, SCIN, ENPP2, BHMT2, THNSL2, PGAM2, SPTBN2, GNB5, RNF186, IQUB, NUCB1, HPN, AGT, DUSP3, BCRP3, TINAG, GRHPR,
GJA5, PLA2G15, PKD2, SLC6A13, TMEM252, FLRT1, HIPK2, EZH1, TRPM3, WWP2, TMEM213, MRPS6, PRKD1, SELENBP1, GRAMD2B, LYRM9, BDKRB2, RP11-65B7.2, FMO2, GATM, CX3CL1, PABPC1P4, WDR81, SLC22A5, ECHDC3

Transcription factor: ZHX3 (zinc fingers and homeoboxes 3)
